Set: coro1a
Species: Homo sapiens
Database: Harmonizome dataset GeneRIF Biological Term Annotations
Description: coronin, actin binding protein, 1A. This gene encodes a member of the WD repeat protein family. WD repeats are minimally conserved regions of approximately 40 amino acids typically bracketed by gly-his and trp-asp (GH-WD), which may facilitate formation of heterotrimeric or multiprotein complexes. Members of this family are involved in a variety of cellular processes, including cell cycle progression, signal transduction, apoptosis, and gene regulation. Alternative splicing results in multiple transcript variants. A related pseudogene has been defined on chromosome 16. [provided by RefSeq, Sep 2010] (NCBI Entrez Gene Database, 11151)
Set type: biological term
Association: gene-biological term associations from literature-supported statements describing functions of genes
Measurement: association by literature curation

Genes (3):
- CEBPA (CCAAT enhancer binding protein alpha)
- CORO1A (coronin 1A)
- SPI1 (Spi-1 proto-oncogene)
